microRNA set: GO0060425 lung morphogenesis
Species: Homo sapiens
Database: miEAA, miRWalk GO mature

microRNAs (17):
hsa-miR-1-3p, hsa-miR-100-5p, hsa-miR-124-3p, hsa-miR-125b-5p, hsa-miR-128-3p, hsa-miR-148a-3p, hsa-miR-148b-3p, hsa-miR-181a-5p, hsa-miR-192-5p, hsa-miR-21-5p, hsa-miR-215-5p, hsa-miR-26b-5p, hsa-miR-27a-3p, hsa-miR-320a-3p, hsa-miR-335-5p, hsa-miR-339-5p, hsa-miR-520h
